GO term: saccharopine dehydrogenase (NAD+, L-lysine-forming) activity
Species: Drosophila melanogaster
Database: Gene Ontology annotations
Description: Catalysis of the reaction: L-saccharopine + H2O + NAD+ = 2-oxoglutarate + L-lysine + H+ + NADH.
Identifier: GO:0004754
Parent terms: is a saccharopine dehydrogenase activity
Aspect: molecular function
Evidence codes: IDA direct assay

Genes annotated directly (1):
- LKRSDH (Lysine ketoglutarate reductase/saccharopine dehydrogenase): enables, IDA PMID:18695041
